Dyggve-Melchior-Clausen disease
Caenorhabditis elegans, Alliance of Genome Resources disease annotations

A spondyloepimetaphyseal dysplasia characterized by clawed fingers, platyspondyly of the spine, abnormalities of the iliac crest, intellectual disability and mucopolysaccharide in the urine that has material basis in homozygous or compound heterozygous mutation in the DYM gene on chromosome 18q21.

Identifier: DOID:0111167
Synonyms: DMC; DMC disease; Dyggve-Melchior-Clausen syndrome; Dyggve-Melchior-Clausen syndrome X linked; pseudo-Morquio disease type I
Parent terms: is a autosomal recessive disease; is a spondyloepimetaphyseal dysplasia; is a intellectual disability; is a syndrome; is a Dwarfism
Child terms with annotated genes: Smith-McCort dysplasia (4)
Evidence codes: IEA electronic annotation

Associated genes (3):
- rab-10 (Ras-related protein Rab-10): implicated via orthology, IEA based on SEC4 (Sce)
- C47D12.2 (Dymeclin): implicated via orthology, IEA based on DYM (Hsa)
- rab-8 (Ras-related protein Rab-8A): implicated via orthology, IEA based on SEC4 (Sce)

Further genes annotated to more specific terms (1):
- rab-33 (Ras-related protein Rab-33)
